Disease: optic atrophy 10
Species: Caenorhabditis elegans
Database: Alliance of Genome Resources disease annotations
Description: An optic atrophy characterized by early-onset optic neuropathy and mitochondrial defects that has material basis in homozygous or compound heterozygous mutation in the RTN4IP1 gene on chromosome 6q21.
Identifier: DOID:0111434
Synonyms: OPA10; optic atrophy 10 with or without ataxia, impaired intellectual development and seizures; OPTIC ATROPHY 10 WITH OR WITHOUT ATAXIA, INTELLECTUAL DISABILITY, AND SEIZURES; optic atrophy 10 with or without ataxia, mental retardation, and seizures; RTN4IP1-RELATED CONDITION; RTN4IP1-related disorders
Parent terms: is a autosomal dominant disease; is a intellectual disability; is a visual epilepsy; is a Ataxia; is a Hereditary Optic Atrophies
Evidence codes: IEA electronic annotation

Associated genes (1):
- rad-8 (Reticulon-4-interacting protein 1, mitochondrial): implicated via orthology, IEA based on RTN4IP1 (Hsa)
